# IRF8 (interferon regulatory factor 8)

Organism: Homo sapiens
Source: ChEA3 tissue library, innate immunity
Content: genes co-expressed with the factor in samples of this tissue

Co-expressed genes (300):
PPM1J, SLC12A3, CCDC50, CARD11, AC008984.6, SMPD3, FHIP1A, SLC15A4, RGS7, RUNX2, NIBAN3, LILRA4, SLC25A47P1, NR5A1, GRAMD1B, RPS24P17, OFD1, PACSIN1, ERN1, LTK, SLC9C2, TRAF4, RPS6KA4, RP11-203M5.6, ITM2C,
SLC7A6, KRT8P5, UGCG, SCAMP5, PLVAP, PLD4, KCNK1, RP11-100G15.10, PLAC8, TMIGD2, FCHSD2, LAMP5, ARL5C, IL18R1, NOTCH4, ZDHHC17, GUCY2D, TARBP1, TCF4, CARMIL2, LDC1P, ABHD15, TXNDC5, HERPUD1, MZB1,
RAP1GAP2, CLIC3, CCDC183, CRYM, C12orf75, SEL1L3, CBFA2T3, DERL3, CDHR5, KCNK17, LRCOL1, PFKFB2, AZIN2, ERLN, CD2AP, PTCRA, TTC24, OGT, SHD, RP11-248C1.3, RP11-356M20.1, PHEX, TTC39A, INPP4A, SIDT1,
IDH3A, SCT, BSPRY, EPHA2, BNIP3P41, ZFAT, CLEC4C, TDRD1, RASD1, P2RX2, SLA2, CIB2, HOXB3, CCDC186, RP4-673D20.4, LIME1, DCK, RP11-258C19.4, PLEKHD1, PLXNA4, MMP23B, ZNF852, LRRC36, SLC23A1, RHEX,
KLHL33, TEP1, SMIM5, VIPR2, SEPTIN1, OR3A3, PIK3CD, CUX2, CPLX1, OVOS2P, HNRNPA1L2, SPIB, AC007386.3, WDR64, KCNK16, SEPTIN6, AOX3P, KCNK10, TRBV1, IRF4, PLCXD2, MTMR1, DRD4, ANKRD53, LIMD1,
GZMB, PABPN1L, FAM217A, BTAF1, JCHAIN, P2RY14, ASIP, MRPS31P4, SERPINF1, USP24, KCNA5, MRPS31P5, NUP210, FAM81A, SIRPB3P, POLB, OTULIN, MTND4P15, HOXB4, MSL2, AC005041.11, HMHB1, HRNR, ZNF705EP, ATOSA,
TSEN54, RABGAP1L, UBE2J1, ZBTB33, IRF7, BCL7A, NPM1P25, NFATC2IP, CLCN5, CH507-42P11.8, HSPE1P18, LCNL1, NAPSB, MPEG1, L3MBTL3, COBLL1, SLC32A1, SMC6, GNG7, KCTD19, MAPKAPK2, SCML2, CCDC188, IGHJ2P, RPS3A,
RUBCNL, TSPAN1, ZP1, KRT71, C5orf34, NGLY1, RP11-703I16.2, MYOM1, FLT3, IGHJ1P, SIGLEC6, BLNK, RP11-426L16.10, BTNL2, SFMBT2, GLT1D1, ARHGAP42, DHTKD1, SLC7A5, BTLA, CDC14A, AOX2P, SUSD1, RPL6, MTCO3P44,
MYO15B, PTGDS, MMRN1, CSN1S1, NLRP7, AMN, IKZF1, CCR3, EPHB1, NUP160, CFAP119, RP11-146E23.2, REPIN1, RP11-100G15.7, MAP2K6, CA8, NEFLP1, SH2D7, MDN1, SPNS3, SYCP2L, MYBL2, PAFAH2, DSN1, AVPR2,
RPS23, CEP128, MAP4K1, GP5, WDFY2, PHLPP2, COL26A1, H2AC9P, MBL3P, PRKCB, SELL, PRSS3P3, PDPK2P, TRAV22, TCL1A, HEATR5B, CDRT15P1, AC087163.2, MYCL, RP11-22B23.1, ZNF175, ADGRG5, CCDC69, SLC4A3, RASGRP2,
ARHGAP27, PRMT7, LDLRAD2, LLNLF-191E4.2, CYFIP2, NECTIN1, HIGD1A, ZNF789, LRRC26, BCL11A, EEF1A1, ENAM, GUCY1A1, LCT, TLR7, ASAH2, TNFRSF21, KIRREL3, ZNF589, MTND4LP7, N4BP2, SPCS1, IGHD2-2, ITCH, CBX4,
CTD-2010I16.1, MTCO3P29, TMEM109, CHAF1A, STRBP, STK11IP, AMIGO3, PIP5K1A, LCN12, WNT10A, GAPT, TP53I13, MASP2, SMARCD1, CCR2, DNHD1, KCNG2, EIF4A3, SERHL2, TP53TG5, RP11-731D1.3, RP11-566K19.5, HOXB2, FBXO41, PGGHG
